Disease: autosomal dominant nonsyndromic deafness 87
Species: Mus musculus
Database: Alliance of Genome Resources disease annotations
Description: An autosomal dominant nonsyndromic deafness characterized by prelingual profound sensorineural hearing loss with inner ear anomalies, including cochlear maldevelopment, absence of the osseous spiral lamina, and/or an enlarged vestibular aqueduct that has material basis in heterozygous mutation in the PI4KB gene on chromosome 1q21.
Identifier: DOID:0070606
Synonyms: Deafness, autosomal dominant 87; DFNA87; PI4KB-RELATED CONDITION
Parent terms: is a autosomal dominant nonsyndromic deafness
Evidence codes: IEA electronic annotation

Associated genes (1):
- Pi4kb (phosphatidylinositol 4-kinase beta): implicated via orthology, IEA based on PI4KB (Hsa)
